Curated Gene Ontology annotations of one organism
Evidence codes: EXP inferred from experiment; IDA direct assay; IPI physical interaction; ISS sequence or structural similarity; ND no data

cellular_component (cellular component, GO:0005575)
- Hln (Hydralysin): is active in, ND

cytoplasm (cellular component, GO:0005737)
- P69251 (Morphogenetic neuropeptide): located in, IDA PMID:16443751

extracellular region (cellular component, GO:0005576)
- D2XUV1 (Arminin 3b): located in, ISS
- A0A8B7DWS6 (Hydra actinoporin-like toxin 1): located in, ISS
- A0A8B7DY61 (Hydra actinoporin-like toxin 6): located in, ISS
- A0A8B6XWY5 (Hydra actinoporin-like toxin 5): located in, ISS
- R9UC06 (Arminin 7591): located in, ISS
- D2XUV0 (Arminin 3a): located in, ISS
- D2XUU9 (Arminin 2c): located in, ISS
- R9UFE0 (Arminin 4364): located in, ISS
- Hln: located in, ISS
- A0A8B6XDS4 (Hydra actinoporin-like toxin 2): located in, ISS
- P0DQV6 (Hydra actinoporin-like toxin 4): located in, ISS
- R9UE65 (Arminin 7519): located in, ISS
- D2XUU5 (Arminin 1b): located in, ISS
- B3RFR8 (Hydramacin-1): located in, EXP PMID:19013190; located in, EXP PMID:19019828
- R9UE63 (Arminin 17593): located in, ISS
- P0DQV7 (Hydra actinoporin-like toxin 7): located in, ISS
- R9UFE4 (Arminin 7722): located in, ISS
- Q6L6S1 (Endoglycoceramidase): located in, IDA PMID:15320336
- A0A8B6XS44 (Hydra actinoporin-like toxin 3): located in, ISS
- R9UC00 (Arminin 6494): located in, ISS
- R9UC10 (Arminin 6560): located in, ISS
- D2XUU8 (Arminin 2b): located in, ISS
- D2XUU6 (Arminin 1c): located in, ISS
- D2XUU4 (Arminin 1a): located in, EXP PMID:19770277
- D2XUU7 (Arminin 2a): located in, ISS
- R9UC04 (Arminin 45266): located in, ISS
- R9UFJ8 (Arminin 7965): located in, ISS

nematocyst (cellular component, GO:0042151)
- A0A8B7DWS6: located in, EXP PMID:31513812
- A0A8B7DY61: located in, ISS
- A0A8B6XWY5: located in, ISS
- A0A8B6XDS4: located in, ISS
- P0DQV6: located in, EXP PMID:31513812
- O45025 (Spinalin): part of, IDA PMID:9580562
- P0DQV7: located in, EXP PMID:31513812
- E0D8Q4 (SUEL-type lectin domain-containing protein): part of, IDA PMID:20937891
- A0A8B6XS44: located in, ISS
- N-Col15 (Minicollagen-15): part of, IDA PMID:18206162

nuclear membrane (cellular component, GO:0031965)
- O18515 (Nucleoporin NSP1-like C-terminal domain-containing protein): located in, ISS

nucleus (cellular component, GO:0005634)
- PSR (Bifunctional arginine demethylase and lysyl-hydroxylase PSR): located in, IDA PMID:15193161

2',3'-cyclic GMP-AMP synthase activity (molecular function, GO:0061501)
- cGLR (Cyclic GMP-AMP synthase-like receptor): enables, IDA PMID:37379839

ATP binding (molecular function, GO:0005524)
- CnDmc1 (Meiotic recombination protein DMC1/LIM15 homolog): enables, ISS

ATP hydrolysis activity (molecular function, GO:0016887)
- P17126 (Actin, non-muscle 6.2): enables, ISS

DNA strand exchange activity (molecular function, GO:0000150)
- CnDmc1: enables, ISS

FMN binding (molecular function, GO:0010181)
- IYD (Iodotyrosine deiodinase): enables, IDA PMID:24153409

G protein-coupled receptor binding (molecular function, GO:0001664)
- P69251: enables, IPI with UniProtKB:O15354 PMID:16443751

GTPase activity (molecular function, GO:0003924)
- RAS1 (Ras-like protein RAS1): enables, ISS
- RAS2 (Ras-like protein RAS2): enables, ISS

double-stranded DNA binding (molecular function, GO:0003690)
- cGLR: enables, IDA PMID:37379839
- CnDmc1: enables, ISS

endoglycosylceramidase activity (molecular function, GO:0047876)
- Q6L6S1: enables, IDA PMID:15320336

iodotyrosine deiodinase activity (molecular function, GO:0140616)
- IYD: enables, IDA PMID:24153409

molecular_function (molecular function, GO:0003674)
- Hln: enables, ND

peptidyl-lysine 5-dioxygenase activity (molecular function, GO:0070815)
- PSR: enables, ISS

receptor ligand activity (molecular function, GO:0048018)
- P69251: enables, IDA PMID:16443751

single-stranded DNA binding (molecular function, GO:0003697)
- CnDmc1: enables, ISS

structural constituent of nuclear pore (molecular function, GO:0017056)
- O18515: enables, ISS

G protein-coupled receptor internalization (biological process, GO:0002031)
- P69251: involved in, IDA (has input UniProtKB:O15354) PMID:16443751

biological_process (biological process, GO:0008150)
- Hln: involved in, ND

glycosphingolipid catabolic process (biological process, GO:0046479)
- Q6L6S1: involved in, IDA PMID:15320336

negative regulation of RNA export from nucleus (biological process, GO:0046832)
- O18515: involved in, ISS

negative regulation of transcription by RNA polymerase II (biological process, GO:0000122)
- O18515: involved in, ISS

negative regulation of translational initiation (biological process, GO:0045947)
- O18515: involved in, ISS

neuropeptide signaling pathway (biological process, GO:0007218)
- P69251: involved in, IDA PMID:16443751

peptidyl-lysine hydroxylation to 5-hydroxy-L-lysine (biological process, GO:0018395)
- PSR: involved in, ISS

positive regulation of cell cycle process (biological process, GO:0090068)
- P69251: involved in, IDA PMID:16443751

positive regulation of heterochromatin formation (biological process, GO:0031453)
- O18515: involved in, ISS

regulation of protein stability (biological process, GO:0031647)
- O18515: NOT involved in, ISS

Organism: Hydra vulgaris
